transmembrane protein transporter activity
Schizosaccharomyces pombe, Gene Ontology annotations

Enables the transfer of a protein from one side of a membrane to the other.

Identifier: GO:0008320
Synonyms: protein transmembrane transporter activity
Parent terms: is a macromolecule transmembrane transporter activity; is a protein transporter activity
Aspect: molecular function
Evidence codes: IBA biological aspect of ancestor; IEA electronic annotation

Genes annotated directly (7):
- sss1 (translocon gamma subunit Sss1): enables, IEA; IBA
- tom40 (TOM complex subunit Tom40): enables, IEA; IBA
- tim17 (TIM23 translocase complex subunit Tim17): contributes to, IBA | enables, IEA
- tom22 (TOM complex subunit Tom22): contributes to, IBA
- tim23 (TIM23 translocase complex subunit Tim23): enables, IEA; IBA
- tom70 (TOM complex subunit Tom70): contributes to, IBA
- tom5 (TOM complex subunit Tom5): contributes to, IBA

Genes annotated directly: enables, IBA (4):
- sec61 (translocon alpha subunit Sec61)
- sec6102 (translocon subunit Sec61-like protein)
- sec62 (translocation subcomplex subunit Sec62)
- tim22 (TIM22 inner membrane protein import complex subunit Tim22)
